Organism: Mus musculus
Source: miEAA, miRTarBase mature

microRNAs (9):
mmu-miR-132-3p, mmu-miR-182-5p, mmu-miR-19b-3p, mmu-miR-212-3p, mmu-miR-223-3p, mmu-miR-297a-5p, mmu-miR-301b-3p, mmu-miR-34a-3p, mmu-miR-9-5p

microRNA set: Foxo3
